GO term: CHRAC
Species: Macaca mulatta
Database: Gene Ontology annotations
Description: An ISWI complex that contains an ATPase subunit of the ISWI family (SNF2H in mammals, Isw2 in S. cerevisiae), an ACF1 homolog, and additional small histone fold subunits (generally two of these, but Xenopus has only one and some additional non-conserved subunits). CHRAC plays roles in the regulation of RNA polymerase II transcription and in DNA replication and repair.
Identifier: GO:0008623
Synonyms: chromatin accessibility complex
Parent terms: is a ISWI-type complex
Aspect: cellular component
Evidence codes: IBA biological aspect of ancestor; IEA electronic annotation

Genes annotated directly (3):
- BAZ1A (bromodomain adjacent to zinc finger domain 1A): part of, IBA; IEA
- CHRAC1 (chromatin accessibility complex subunit 1): part of, IBA
- POLE3 (DNA polymerase epsilon 3, accessory subunit): part of, IBA
